autosomal dominant intellectual developmental disorder 39
Danio rerio, Alliance of Genome Resources disease annotations

An autosomal dominant intellectual developmental disorder that has material basis in an autosomal dominant heterozygous mutation in the MYT1L gene on chromosome 2p25.3.

Identifier: DOID:0070069
Synonyms: autosomal dominant mental retardation 39; autosomal dominant mental retardation 39, and obesity; autosomal dominant non-syndromic intellectual disability 39; INTELLECTUAL DISABILITY, AUTOSOMAL DOMINANT 39; MRD39; MYT1L-RELATED CONDITION
Parent terms: is a autosomal dominant intellectual developmental disorder
Evidence codes: IEA electronic annotation

Associated genes (2):
- myt1la (myelin transcription factor 1-like, a): implicated via orthology, IEA based on MYT1L (Hsa), Myt1l (Mmu)
- myt1lb (myelin transcription factor 1-like, b): implicated via orthology, IEA based on MYT1L (Hsa), Myt1l (Mmu)
